SUSD5 (Homo sapiens): relations recorded in curated interaction databases

SUSD5 interacts with AMZ1 (IntAct/BioGRID) [PMID 28514442, 33961781]; CD1E (IntAct/BioGRID) [PMID 28514442, 33961781]; CLRN2 (BioGRID) [PMID 33961781]; CSTL1 (BioGRID) [PMID 33961781]; DEFA5 (IntAct/BioGRID) [PMID 28514442, 33961781]; FCN1 (IntAct/BioGRID) [PMID 26186194, 28514442, 33961781]; HRAS (IntAct/BioGRID) [PMID 30194290]; IGFBP1 (IntAct/BioGRID) [PMID 28514442, 33961781]; ITGA8 (BioGRID) [PMID 33961781]; KRAS (IntAct/BioGRID) [PMID 30194290]; LCTL (BioGRID) [PMID 33961781]; LGALS1 (BioGRID) [PMID 33961781]; LGALS8 (IntAct/BioGRID) [PMID 26186194, 28514442, 33961781]; LGALS9 (BioGRID) [PMID 26186194]; NRAS (IntAct/BioGRID) [PMID 30194290]; RAB2A (BioGRID) [PMID 34079125]; SERPINA12 (IntAct/BioGRID) [PMID 28514442, 33961781]; TAFA4 (IntAct/BioGRID) [PMID 28514442, 33961781].